Organism: Homo sapiens
Source: Harmonizome dataset GO Biological Process Annotations 2015
Set type: biological process

Genes (15):
- TRMT61B (tRNA methyltransferase 61B)
- NT5C1A (5'-nucleotidase, cytosolic IA)
- ACP3 (acid phosphatase 3)
- NT5E (5'-nucleotidase ecto)
- PTGDR (prostaglandin D2 receptor)
- ADA2 (adenosine deaminase 2)
- MAPDA (N6-Methyl-AMP deaminase)
- OSGEP (O-sialoglycoprotein endopeptidase)
- TP53RK (TP53 regulating kinase)
- NT5C2 (5'-nucleotidase, cytosolic II)
- ADK (adenosine kinase)
- NT5C3A (5'-nucleotidase, cytosolic IIIA)
- OSGEPL1 (O-sialoglycoprotein endopeptidase like 1)
- MTO1 (mitochondrial tRNA translation optimization 1)
- ADA (adenosine deaminase)

Set: adenosine metabolic process
The chemical reactions and pathways involving adenosine, adenine riboside, a ribonucleoside found widely distributed in cells of every type as the free nucleoside and in combination in nucleic acids and various nucleoside coenzymes. (Gene Ontology, GO_0046085)
Link: http://amigo.geneontology.org/amigo/term/GO:0046085
